Organism: Danio rerio
Source: Gene Ontology annotations
Aspect: molecular function
Evidence codes: IBA biological aspect of ancestor; IEA electronic annotation; ISS sequence or structural similarity

Genes annotated directly (2):
- nubp1 (nucleotide binding protein 1 (MinD homolog, E. coli)): enables, IEA; ISS; IBA
- nubp2 (nucleotide binding protein 2 (MinD homolog, E. coli)): enables, IEA; IBA

Genes annotated directly: enables, IEA (22):
- cdkal1 (CDKAL1 threonylcarbamoyladenosine tRNA methylthiotransferase)
- ciapin1 (cytokine induced apoptosis inhibitor 1)
- dpyda (dihydropyrimidine dehydrogenase a)
- dpydb (dihydropyrimidine dehydrogenase b)
- elp3 (elongator acetyltransferase complex subunit 3)
- fdx1 (ferredoxin 1)
- fdx1b (ferredoxin 1b)
- fdx2 (ferredoxin 2)
- isca1
- isca2
- iscua
- iscub
- lias (lipoic acid synthetase)
- mocs1 (molybdenum cofactor synthesis 1)
- ndufs7 (NADH:ubiquinone oxidoreductase core subunit S7)
- nfu1
- rsad1 (radical S-adenosyl methionine domain containing 1)
- rsad2 (radical S-adenosyl methionine domain containing 2)
- sdhb (succinate dehydrogenase complex, subunit B, iron sulfur (Ip))
- tyw1 (tRNA-yW synthesizing protein 1 homolog (S. cerevisiae))
- xdh (xanthine dehydrogenase)
- zgc:110319 (zgc:110319)

Further genes annotated to more specific terms (17):
- ndufs8b (NADH:ubiquinone oxidoreductase core subunit S8b)
- dph2 (diphthamide biosynthesis 2)
- si:ch73-314g15.3 (si:ch73-314g15.3)
- cmah (cytidine monophospho-N-acetylneuraminic acid hydroxylase)
- slc25a39 (solute carrier family 25 member 39)
- dna2 (DNA replication helicase/nuclease 2)
- nthl1 (nth-like DNA glycosylase 1)
- aifm4 (apoptosis inducing factor mitochondria associated 4)
- rtel1 (regulator of telomere elongation helicase 1)
- aifm3 (AIF family member 3)
- mutyh (mutY DNA glycosylase)
- zgc:92275 (zgc:92275)
- glrx2 (glutaredoxin 2)
- cisd2 (CDGSH iron sulfur domain 2)
- aifm5 (apoptosis inducing factor mitochondria associated 5)
- dph1 (diphthamide biosynthesis 1)
- exo5 (exonuclease 5)

GO term: iron-sulfur cluster binding
Binding to an iron-sulfur cluster, a combination of iron and sulfur atoms.
Identifier: GO:0051536
Synonyms: Fe/S binding; iron sulfur cluster binding; iron sulphur cluster binding; iron-sulphur cluster binding
Parent terms: is a metal cluster binding
Child terms with annotated genes: 2 iron, 2 sulfur cluster binding (18); 3 iron, 4 sulfur cluster binding (1); 4 iron, 4 sulfur cluster binding (20)
